asparagine synthase (glutamine-hydrolyzing) activity
Gallus gallus, Gene Ontology annotations

Catalysis of the reaction: ATP + L-aspartate + L-glutamine = AMP + diphosphate + L-asparagine + L-glutamate.

Identifier: GO:0004066
Parent terms: is a carbon-nitrogen ligase activity, with glutamine as amido-N-donor
Aspect: molecular function
Evidence codes: IBA biological aspect of ancestor; IEA electronic annotation

Genes annotated directly (1):
- ASNS (asparagine synthetase (glutamine-hydrolyzing)): enables, IEA; IBA
